Disease: EDICT Syndrome
Species: Homo sapiens
Database: Rat Genome Database disease ontology annotations
Identifier: DOID:9002905
Synonyms: EDICT; ENDOTHELIAL DYSTROPHY, IRIS HYPOPLASIA, CONGENITAL CATARACT, AND STROMAL THINNING SYNDROME; familial keratoconus with early-onset anterior polar cataract; KERATOCONUS WITH CATARACT; KTCNCT; MIR184-RELATED CONDITION
Parent terms: is a keratoconus; is a syndrome; is a iris disease; is a corneal dystrophy; is a cataract
Evidence codes: IAGP association of genotype and phenotype

Genes annotated directly (1):
- MIR184 (microRNA 184): IAGP from OMIM
